STP2 (Saccharomyces cerevisiae): relations recorded in curated interaction databases

STP2 interacts with CCR4 (BioGRID) [PMID 29158339]; HAP2 (IntAct) [PMID 21179020].